Organism: Homo sapiens
Source: DGIdb

Targets (17):
- PIK3CA (phosphatidylinositol-4,5-bisphosphate 3-kinase catalytic subunit alpha): inhibitor; ChEMBL, ClearityFoundationBiomarkers, ClearityFoundationClinicalTrial, GuideToPharmacology, JAX-CKB, MyCancerGenome, TALC
- PIK3R2 (phosphoinositide-3-kinase regulatory subunit 2): inhibitor; ChEMBL, MyCancerGenome
- PIK3R5 (phosphoinositide-3-kinase regulatory subunit 5): inhibitor; ChEMBL, MyCancerGenome
- PIK3R3 (phosphoinositide-3-kinase regulatory subunit 3): inhibitor; ChEMBL, MyCancerGenome
- PIK3R4 (phosphoinositide-3-kinase regulatory subunit 4): inhibitor; MyCancerGenome
- PIK3R1 (phosphoinositide-3-kinase regulatory subunit 1): inhibitor; ChEMBL, ClearityFoundationBiomarkers, MyCancerGenome
- BRAF (B-Raf proto-oncogene, serine/threonine kinase): JAX-CKB
- PIK3CB (phosphatidylinositol-4,5-bisphosphate 3-kinase catalytic subunit beta): inhibitor; ChEMBL, ClearityFoundationClinicalTrial, GuideToPharmacology, MyCancerGenome
- PIK3CD (phosphatidylinositol-4,5-bisphosphate 3-kinase catalytic subunit delta): inhibitor; ChEMBL, ClearityFoundationClinicalTrial, GuideToPharmacology, MyCancerGenome
- PIK3C2G (phosphatidylinositol-4-phosphate 3-kinase catalytic subunit type 2 gamma): inhibitor; MyCancerGenome
- PIK3CG (phosphatidylinositol-4,5-bisphosphate 3-kinase catalytic subunit gamma): inhibitor; ChEMBL, ClearityFoundationClinicalTrial, GuideToPharmacology, MyCancerGenome, TTD
- PIK3C3 (phosphatidylinositol 3-kinase catalytic subunit type 3): inhibitor; MyCancerGenome
- ERBB2 (erb-b2 receptor tyrosine kinase 2): CIViC
- PIK3C2A (phosphatidylinositol-4-phosphate 3-kinase catalytic subunit type 2 alpha): inhibitor; MyCancerGenome
- PTEN (phosphatase and tensin homolog): ClearityFoundationBiomarkers, JAX-CKB
- PIK3C2B (phosphatidylinositol-4-phosphate 3-kinase catalytic subunit type 2 beta): inhibitor; MyCancerGenome
- PIK3R6 (phosphoinositide-3-kinase regulatory subunit 6): inhibitor; MyCancerGenome

Compound: PILARALISIB
